GTP binding
Macaca mulatta, Gene Ontology annotations

Binding to GTP, guanosine triphosphate.

Identifier: GO:0005525
Parent terms: is a guanyl ribonucleotide binding; is a purine ribonucleoside triphosphate binding; is a anion binding
Aspect: molecular function
Evidence codes: IBA biological aspect of ancestor; IEA electronic annotation

Genes annotated directly (2):
- A0A1D5RCW3: enables, IBA
- A0A5F8A3D7: enables, IBA

Genes annotated directly: enables, IEA (239):
RAB27A GTPBP8 TUBA1A RAB40C RABL2B RASD2 GSPT1 RIGI GTPBP1 ARHGAP35 GBP2 GIMAP2 FKBP11 TUBA3E SEPTIN4 SEPTIN7 ANXA6 SRPRA DNAJC27 MX1 RASL11A RERGL ARL6 GNA13 SRPRB
LOC114675552 TUBA4A BMS1 PPM1J RAB13 EIF2B2 DAPK1 RAB23 TUBA1B GTPBP3 CRYBG3 SEPTIN12 TUFM RAP1A GNAT2 ATL1 RAB8A ARL13A GNAQ GNAO1 SEPTIN10 RERG MMAA RAP2B MTIF2
SUCLG2 LOC695158 GPN1 DIRAS3 RAB6A LOC114669717 SEPTIN3 GNA12 RALA RAB28 GBP1 RAB5A ATL3 SEPTIN2 ATL2 RASL12 GIMAP7 RAB5B MFHAS1 GNA11 SEPTIN6 RHOC GFM1 RABL3 RAB32
DNM3 GNL3L LOC694289 ERAS RAB3C RASL10A ARFRP1 KRAS OLA1 RAB42 A0A5F7ZJN7 TUBB4B RAB9B A0A5K1VB26 DIRAS2 RALB RHEB EFTUD2 LRRK1 RAB40AL EEF1A1 HBS1L PCK2 RAP2A GNL3
LRRK2 TGM2 GIMAP5 IRGQ SAR1A GNL1 NOA1 GIMAP8 EEF1A2 PCK1 ADSS2 KAT2A NKIRAS1 EHD3 GNL2 DIRAS1 GNAI2 LOC100428304 RAB3B A0A1D5Q7H3 LOC702712 GNAT1 RIT1 GNAT3 OPA1
CPLANE2 MX2 TUBA8 DNM1 GNA15 EFL1 F6SX23 RAB40A ARL9 TUBG1 RAB3D SRP54 EEF2 GNAI3 MFN1 RHOB ARL16 RAB15 ARL8A RASL11B A0A5F7Z736 EIF2S3 GNA14 GIMAP6 GBP6
AGAP1 RHOA GNAZ RHOBTB3 INSR RAB30 MRAS RAB6B EHD2 RAB43 ARL8B GTPBP4 GLUD1 GMPPB ERAL1 RASL10B RAP2C RAB5C RIT2 EIF5B GIMAP4 SLC41A1 GNAI1 AGAP2 SEPTIN14
GPN2 RAB41 GTPBP6 RAB22A RAB1B SEPTIN5 RAP1B GUF1 RAB10 DNM2 RHEBL1 SEPTIN9 RRAS MFN2 GBP3 RAB24 RAB40B GBP7 ADSS1 RAB9A RNF112 NKIRAS2 GFM2 GPN3 RAB29
RAB8B IRGC SEPTIN8 RAB12 URGCP NRAS LOC100425937 SEPTIN11 HRAS SAR1B TBC1D10B RAB20 LOC707215 PIP4K2B THG1L ARL15 EEFSEC EHD4 RAB38 MTG1 RRAS2 RAB7B GCH1 GIMAP1 ARL13B
SRL RAB3A LSG1 RAB31 EHD1 ARL10 RAB19 RASD1 DNM1L GTPBP2 GIMD1 GNAL RAN RAB7A

Genes annotated directly: enables, IEA; IBA (38):
- ARF1 (ADP ribosylation factor 1)
- ARF3 (ARF GTPase 3)
- ARF4 (ARF GTPase 4)
- ARF5 (ADP ribosylation factor 5)
- ARF6 (ADP ribosylation factor 6)
- ARL1 (ADP ribosylation factor like GTPase 1)
- ARL2 (ADP ribosylation factor like GTPase 2)
- ARL3 (ARF like GTPase 3)
- ARL4C (ADP ribosylation factor like GTPase 4C)
- ARL5A (ADP ribosylation factor like GTPase 5A)
- CDC42 (cell division cycle 42)
- CRACR2A (calcium release activated channel regulator 2A)
- DRG1 (developmentally regulated GTP binding protein 1)
- DRG2 (developmentally regulated GTP binding protein 2)
- IFT27 (intraflagellar transport 27)
- RAB11A (RAB11A, member RAS oncogene family)
- RAB11B (RAB11B, member RAS oncogene family)
- RAB18 (RAB18, member RAS oncogene family)
- RAB1A (RAB1A, member RAS oncogene family)
- RAB26 (RAB26, member RAS oncogene family)
- RAB2A (RAB2A, member RAS oncogene family)
- RAB2B (RAB2B, member RAS oncogene family)
- RAB35 (RAB35, member RAS oncogene family)
- RAB37 (RAB37, member RAS oncogene family)
- RAB4A (RAB4A, member RAS oncogene family)
- RAB4B (RAB4B, member RAS oncogene family)
- RAC1 (Rac family small GTPase 1)
- RAC2 (Rac family small GTPase 2)
- RAC3 (Rac family small GTPase 3)
- RHOD (ras homolog family member D)
- RHOF (ras homolog family member F, filopodia associated)
- RHOT1 (ras homolog family member T1)
- RHOT2 (ras homolog family member T2)
- RHOU (ras homolog family member U)
- RRAGB (Ras related GTP binding B)
- RRAGD (Ras related GTP binding D)
- TUBB (tubulin beta class I)
- TUBE1 (tubulin epsilon 1)

Genes annotated directly: enables, IBA; IEA (50):
RRAGC, RAB39A, ARL4D, TUBB3, TUBB6, ARL14, RND2, RAB21, REM1, RAB14, RAB27B, TUBAL3, TRIM23, TUBG2, RHOG, RRAGA, REM2, LOC709254, RHOBTB1, RAB25, MTG2, LOC710110, TUBB1, TUBD1, TUBB2B,
RAB36, RHOH, RHOQ, RHOV, RAB33B, A0A5F7ZLK1, ARL5B, RND3, RAB34, A0A1D5QZ85, TUBB4A, GEM, GTPBP10, ARL11, RHOBTB2, RND1, RHOJ, RASEF, RRAD, RAB33A, RAB39B, RAB44, RAB17, RABL6, ARL4A
